Organism: Homo sapiens
Source: Harmonizome dataset GO Biological Process Annotations 2023
Set type: biological process
Association: gene-biological process associations from curated gene annotations
Measurement: association by literature curation

Genes (23):
- MTG2 (mitochondrial ribosome associated GTPase 2)
- ALKBH1 (alkB homolog 1, histone H2A dioxygenase)
- TSFM (Ts translation elongation factor, mitochondrial)
- UQCC2 (ubiquinol-cytochrome c reductase complex assembly factor 2)
- MALSU1 (mitochondrial assembly of ribosomal large subunit 1)
- RCC1L (RCC1 like)
- NGRN (neugrin, neurite outgrowth associated)
- MTG1 (mitochondrial ribosome associated GTPase 1)
- MPV17L2 (MPV17 mitochondrial inner membrane protein like 2)
- RPUSD3 (RNA pseudouridine synthase D3)
- NSUN3 (NOP2/Sun RNA methyltransferase 3)
- MRPS27 (mitochondrial ribosomal protein S27)
- COA3 (cytochrome c oxidase assembly factor 3)
- RMND1 (required for meiotic nuclear division 1 homolog)
- RPUSD4 (RNA pseudouridine synthase D4)
- FASTKD2 (FASTK mitochondrial RNA regulator 2)
- TRMT10C (tRNA methyltransferase 10C, mitochondrial RNase P subunit)
- C1QBP (complement C1q binding protein)
- FASTKD3 (FASTK mitochondrial RNA regulator 3)
- TRUB2 (TruB pseudouridine synthase family member 2)
- SHMT2 (serine hydroxymethyltransferase 2)
- METTL8 (methyltransferase 8, tRNA N3-cytidine)
- LRPPRC (leucine rich pentatricopeptide repeat containing)

Gene set: regulation of mitochondrial translation
Any process that modulates the frequency, rate or extent of the chemical reactions and pathways resulting in the formation of proteins by the translation of mRNA in a mitochondrion. (Gene Ontology, GO_0070129)
Link: http://amigo.geneontology.org/amigo/term/GO_0070129
